primary ciliary dyskinesia 23
Danio rerio, Alliance of Genome Resources disease annotations

A primary ciliary dyskinesia that is characterized by autosomal recessive inheritance with outer dynein arm defect, respiratory distress and recurrent upper and lower airway infections, and variable occurence of situs inversus and has material basis in homozygous or compound heterozygous mutation in the ARMC4 gene on chromosome 10p.

Identifier: DOID:0110609
Synonyms: CILD23; CILIARY DYSKINESIA, PRIMARY, 23, WITH OR WITHOUT SITUS INVERSUS
Parent terms: is a primary ciliary dyskinesia
Evidence codes: IEA electronic annotation

Associated genes (1):
- odad2 (outer dynein arm docking complex subunit 2): implicated via orthology, IEA based on ODAD2 (Hsa), Odad2 (Mmu)
